abnormal cone electrophysiology
Mus musculus (genes given as human orthologs), Harmonizome dataset MPO Gene-Phenotype Associations

any functional anomaly of light adapted vision mediated by the cones (Mammalian Phenotype Ontology, MP_0004022)

Link: http://www.informatics.jax.org/searches/Phat.cgi?id=MP:0004022
Set type: phenotype
Association: gene-phenotype associations from phenotyping studies of knockout mice
Measurement: association by various assays depending on phenotype

Genes (65):
LCA5 OTX2 ACTA2 OPN1SW NYX NR2E3 PDE6B RELN PROM1 GUCA1A ADGRV1 NXNL2 RPGR C1QTNF5 E2F1 ELOVL4 CNGB3 CLCN2 WHRN EGFLAM CNGA3 ATP8A2 CEP290 RS1 SAXO6
CRX MERTK RHO NRL PRPH2 GUCY2D CACNA1F LPCAT1 GRM6 GNB3 CCDC66 TSHR GLRA1 DAB1 CABP4 CACNA2D4 RPE65 STRA6 RP1 PEX1 CPLX3 TRPM1 FSCN2 AGTPBP1 GPR179
BBS4 VSX1 GNAT2 TULP1 RP1L1 PDE6C RPGRIP1 GNAO1 UNC13B BBS1 NXNL1 THRB GNAT1 IRX6 RGS11
